skeletal muscle cell proliferation
Danio rerio, ZFIN single-gene phenotypes, by affected structure or process

The multiplication or reproduction of skeletal muscle cells, resulting in the expansion of a cell population.

Identifier: GO:0014856
Parent terms: is a striated muscle cell proliferation
Child terms with annotated genes: skeletal muscle satellite cell proliferation (1)
Aspect: biological process

Genes whose perturbation gives this phenotype (2):
- mymk (myomaker, myoblast fusion factor): (increased occurrence) mymk<oz17/oz17> ZDB-PUB-200403-48
- six1b (SIX homeobox 1b): (increased rate) AB + MO5-six1b ZDB-PUB-080922-1; (increased rate) AB + MO4-six1b ZDB-PUB-080922-1

Further genes annotated to more specific terms (1):
- dmd (dystrophin)
